Organism: Saccharomyces cerevisiae S288C
Source: Alliance of Genome Resources disease annotations
Evidence codes: IEA electronic annotation

Associated genes (1):
- CIA1 (iron-sulfur cluster assembly protein CIA1): implicated via orthology, IEA based on CIAO1 (Hsa)

Disease: multiple mitochondrial dysfunctions syndrome 10
A multiple mitochondrial dysfunctions syndrome characterized by proximal and axial muscle weakness, fluctuating creatine kinase elevation, respiratory insufficiency and central nervous symptoms, including learning difficulties and neurobehavioral comorbidities, that has material basis in compound heterozygous mutation in the CIAO1 gene on chromosome 2q11.
Identifier: DOID:0070737
Synonyms: MMDS10
Parent terms: is a autosomal recessive disease; is a multiple mitochondrial dysfunctions syndrome
